Gene list: Mixed Oligoastrocytoma
Species: Homo sapiens
Database: Harmonizome dataset DisGeNET Gene-Disease Associations
Link: https://www.disgenet.org/browser/0/1/0/C0547065
Set type: disease
Association: gene-disease associations curated from genetic association studies
Measurement: genetic association by data aggregation from genome-wide association and other genetic association studies

Genes (30):
- HGF (hepatocyte growth factor)
- NOTCH2 (notch receptor 2)
- MMP9 (matrix metallopeptidase 9)
- PTPN11 (protein tyrosine phosphatase non-receptor type 11)
- MET (MET proto-oncogene, receptor tyrosine kinase)
- ESR2 (estrogen receptor 2)
- ADAM12 (ADAM metallopeptidase domain 12)
- LATS1 (large tumor suppressor kinase 1)
- KIAA1549 (KIAA1549)
- LATS2 (large tumor suppressor kinase 2)
- NOTCH1 (notch receptor 1)
- KRAS (KRas proto-oncogene, GTPase)
- ESR1 (estrogen receptor 1)
- TP53 (tumor protein p53)
- FGFR1 (fibroblast growth factor receptor 1)
- HEY2 (hes related family bHLH transcription factor with YRPW motif 2)
- BRAF (B-Raf proto-oncogene, serine/threonine kinase)
- HEY1 (hes related family bHLH transcription factor with YRPW motif 1)
- MMP3 (matrix metallopeptidase 3)
- HIF1A (hypoxia inducible factor 1 subunit alpha)
- NF1 (neurofibromin 1)
- NTRK2 (neurotrophic receptor tyrosine kinase 2)
- NCOA3 (nuclear receptor coactivator 3)
- IDH1 (isocitrate dehydrogenase (NADP(+)) 1)
- NDRG1 (N-myc downstream regulated 1)
- ACVR1 (activin A receptor type 1)
- CAV1 (caveolin 1)
- AR (androgen receptor)
- DLL3 (delta like canonical Notch ligand 3)
- IDH2 (isocitrate dehydrogenase (NADP(+)) 2)
